Organism: Gallus gallus
Source: Gene Ontology annotations
Aspect: biological process
Evidence codes: IEA electronic annotation

Genes annotated directly (2):
- PTH (parathyroid hormone): involved in, IEA
- AVPR1B (arginine vasopressin receptor 1B): involved in, IEA

Further genes annotated to more specific terms (3):
GPER1, LHCGR, P2RY6

GO term: positive regulation of inositol phosphate biosynthetic process
Any process that increases the rate, frequency or extent of inositol phosphate biosynthesis. Inositol phosphate biosynthetic processes are the chemical reactions and pathways resulting in the formation of an inositol phosphate, 1,2,3,4,5,6-cyclohexanehexol, with one or more phosphate groups attached.
Identifier: GO:0060732
Parent terms: is a positive regulation of phosphorus metabolic process; is a regulation of inositol phosphate biosynthetic process; is a positive regulation of carbohydrate metabolic process; is a positive regulation of alcohol biosynthetic process
Regulates: positively regulates inositol phosphate biosynthetic process
Child terms with annotated genes: positive regulation of inositol trisphosphate biosynthetic process (3)
